microRNA set: NONHSAG050865
Species: Homo sapiens
Database: miEAA, NPInter mature

microRNAs (7):
- hsa-miR-3666
- hsa-miR-130a-3p
- hsa-miR-130b-3p
- hsa-miR-452-3p
- hsa-miR-892c-3p
- hsa-miR-19b-1-5p
- hsa-miR-4676-3p
